# negative regulation of ferroptosis

Organism: Xenopus tropicalis
Source: Gene Ontology annotations
Aspect: biological process
Evidence codes: IBA biological aspect of ancestor; IEA electronic annotation

Any process that stops, prevents, or reduces the frequency, rate or extent of ferroptosis.

Genes annotated directly (1):
- aifm2 (AIF family member 2): acts upstream of or within, IEA | involved in, IBA

Identifier: GO:0110076
Parent terms: is a negative regulation of programmed cell death; is a regulation of ferroptosis
Regulates: negatively regulates ferroptosis
